Term: connective tissue
Species: Homo sapiens
Database: TISSUES (Jensen lab), knowledge channel; confidence from 1 to 5
Description: The tissue which binds together and is the support of the various structures of the body. It is made up of fibroblasts, fibroglia, collagen fibrils, and elastic fibrils. It is derived from the mesoderm and in a broad sense includes the collagenous, elastic, mucous, reticular, osseous, and cartilaginous tissue. Some also include the blood in this group of tissues. Connective tissue is classified according to concentration of fibers as loose (areolar) and dense, the latter having more abundant fibers than the former.
Identifier: BTO:0000421
Parent terms: part of whole body
Child terms with annotated genes: bone (70); cartilage (54); fibroblast (220); mast cell (4); synovial tissue (182); tendon (182); adipose tissue (162); joint (10); stromal cell (9); interstitial cell (192)
Aspect: BrendaTissueOBO

Genes annotated directly: confidence 4, UniProtKB-RC (853):
OAZ1, NMNAT1, TNC, TPM2, IL24, FH, PPWD1, PHF5A, ACSF2, NR4A2, SLC66A3, MMP1, OLFML3, SLAMF7, ANXA6, EIF3L, EHBP1, AR, EEF2, ZBTB7B, TUFM, CALR, SS18L1, PLEKHA7, IL34,
ADI1, HNRNPK, DBN1, ZNF225, GNAS, KLC3, UBXN11, MECOM, HNRNPH1, FBN1, H3-3B, SMPDL3A, CRYM, IL15RA, TAGLN, BMP6, FSCN1, NFYC, FUBP1, PREPL, CADM1, CISD2, NDUFS3, NSMCE4A, ZNF185,
STMN1, TMOD3, TUBB2A, ACTB, ESD, GALNT14, FGFRL1, IDH3B, EIF4A1, TMEM184B, CALD1, ICE2, PLEKHG5, ATP5F1B, HBG1, ABL1, TXNRD1, ATP2B1, IDH3A, F5, SMG8, IFIT1, PRDX3, GDF5, TPRA1,
MTFMT, PRIMPOL, ALDH1L2, EIF4B, HDAC3, KDELR3, PMP22, UBE2V1, VNN2, HDHD2, CREBRF, YIPF1, PGAM1, YIPF5, ARL6IP5, LRPAP1, TXNL1, DMGDH, MGLL, GAK, TOMM20, ARL3, MDH1, CELF2, FAM3C,
PSMC3, ERAP1, ZNF773, TBC1D22B, KRR1, IGFBP6, NME1, ACTR1A, PDXP, PSME1, NACA, IDH1, HSPA8, SLC66A1, RUNX2, RAB1B, APMAP, IKZF5, RSAD1, EIF3I, CCN2, AOC3, MON1A, CHD9, CAPZB,
ALDH2, VOPP1, ZFP37, FABP7, PLOD2, ANO6, CCND3, SMPD1, TMEM254, PLEKHH2, TUBB2B, UBE2D3, PSMC2, VTI1B, MOV10L1, BLVRB, UCP2, SNRPG, CHI3L2, HNRNPH3, CALM1, VIT, PKN1, SDC1, GRN,
UBE2N, STRAP, AAAS, AVPI1, ATP6V1E1, BHLHE40, SMARCD3, ECHDC3, RAN, CCN4, ACACB, ADIPOR1, HSPA5, YWHAZ, PHB1, CST3, RECK, UBE2H, CNBP, POLR1F, SPP2, USP38, CCT7, MAP3K8, PPA1,
GAPDH, ROBO4, PARP1, MRAP, CLCN7, TTR, HTATIP2, DTNB, PGK1, MTR, MARCO, FKBP7, ATAD1, CRTAC1, HTRA1, BTN3A1, MIB2, UQCRB, ACAA2, IST1, CBX3, PAAF1, AADACL2, ADAMTS4, ASB14,
TCAIM, GDI1, TPM4, CNRIP1, GPC1, PELI3, ERLIN1, COL5A2, TIMM22, ATP5MJ, ZDHHC17, PPP1R1B, MALL, LRP5, TCP1, CCT6A, GALT, TMED4, HOMER1, SERPINA1, RMC1, TMEM185B, PTGS2, GLA, CEP295,
ENPP1, RTN4, CNNM3, PHC3, OMD, PRG4, CKB, CNEP1R1, AOAH, TUBB4B, GANAB, A8K854_HUMAN, PITPNA, ENO1, PNOC, IFNGR2, FCGR3A, ZSCAN30, RPS5, COL2A1, ASAH1, MBD1, GOLGA5, DIP2B, RRAGB,
CHMP1A, TRIM62, CAT, ADAM17, IMMT, COL6A2, ASB7, CD68, ZNF511, LY6K, ANXA7, PFDN5, ARPC4, RPS13, HSPA4, DDX49, VDAC2, BMP5, ALB, ITGA11, RBBP6, GSTM2, QTMAN, TXN, APOBEC3G,
LGALS3BP, BZW1, TTC19, UCP1, SLC29A3, VDAC1, PCOLCE2, TF, ZNF770, RNF114, RPL11, PIGC, ACACA, ITLN1, WDR81, CCKBR, NDFIP1, EIF3M, SCARA5, UBA1, RPS20, ARL5B, ANP32A, AEBP1, LUM,
RSU1, SYVN1, PA2G4, RCAN2, TMOD2, CR2, ADIRF, ME1, MRPL24, GSC, FBLN2, C6orf89, ZNF385B, PAPLN, NAA15, CIDEC, TREM1, TENT5A, SACK1G, CANT1, AFP, HSPA9, ACO2, ATF4, XRCC6,
EVA1B, STIP1, CHMP6, TFPI2, RAD52, LGALS1, EIF4A3, MMP3, FGGY, HAPLN1, PEX26, EPYC, COL24A1, COQ5, DPYSL5, FNTA, RGS12, TPP1, CBX1, TOMM40, UBE2D2, CMBL, SYNE3, SLC3A2, NLRX1,
ARPC4-TTLL3, RAD17, GUSB, ITGB2, AQP7, PLIN1, MESD, NALCN, MFAP3, ZFYVE1, CD44, ALKBH4, ZNF449, EI24, CCNG1, ENTPD1, HADHB, NDUFS1, PYCARD, PRRX2, CHN1, MAVS, SDHA, RUVBL1, PANK3,
TCF4, HAUS7, AHSG, SUMO1, CERT1, PLTP, COL1A1, ITPA, PHEX, KAT5, SMUG1, PDHX, CFL1, TET2, CZIB, CANX, HMGN5, PLEKHM2, NEK9, PRSS36, ALDOA, PTGS1, CHI3L1, IFI44L, COL3A1,
TARDBP, PPP1CB, HBG2, TINF2, CDK5RAP3, LAG3, DGAT2, P4HB, MOXD1, RPL15, EEF1B2, FN1, PPP1R8, SDHB, HYCC2, FAIM2, CCT2, MPST, FAP, BEST1, HOXC6, NUDT1, ACP1, NOS2, HPSE,
IL6ST, TMEM41A, TUBA1C, SERPINH1, PDIA3, AQP1, SCD, CAMK2N1, MEPE, SHOX2, COL27A1, AKR1B1, DUT, SH3GLB2, PIK3AP1, CLK1, BIN1, YARS1, SNX17, CAP1, INSR, GOLT1B, PCM1, GABRB3, QCR10_HUMAN,
MCFD2, TUBB3, CSF2RA, C1QBP, PRPS1, CENPL, CS, PEBP1, RPL26, CTSS, DPYSL3, CDK7, PID1, SNRPB, CRLF3, CALM3, BMP2K, CARD9, PAFAH1B2, ITGA7, ABR, GPD2, ALDH4A1, TUBA1B, EFEMP2,
ARPC2, BANK1, CD36, YWHAG, CXCL12, HOXC9, WDR1, RNF25, SMC1A, TCTN2, FPGS, PEX6, BGN, SUMO2, ERH, TUBA1A, DNAJB12, ASPN, GALNT15, FARP1, GSTP1, PLD1, CDC42, SH3BP4, MSX2,
CRMP1, SPPL2A, VPS72, RDH11, NDFIP2, DKFZP686D09174.1-001, CPA3, LDHB, VPS37A, TBC1D3, ACAN, TIMM50, CAPZA2, LTBP1, RRAS, ARRDC2, PPP2R2A, FERMT2, APP, AASDHPPT, ECHS1, AKR7A2, OLR1, S100A6, SCAMP5,
STAT5A, NR2C2AP, ECM1, CFLAR, CILP, CLEC3A, HNRNPA2B1, SETD2, CXCL16, CRELD1, ELOVL1, H3-3A, LOXL1, EHD2, MTERF2, RPL34, SLC2A1, FKBP11, CACNA1C, DLX5, ERCC4, SF1, PNPLA8, SLC37A2, ENO2,
SHC1, DERA, CRCP, ZFYVE19, RNPC3, ATIC, NID2, HNRNPL, EFEMP1, SH2D4A, BMPR2, PANX1, PATL1, XRCC5, ARMCX6, MBTPS2, EIF2S1, PRDM8, PPP1CA, PGR, MEI1, MRPL58, DYNC1I2, HSPD1, TAF3,
CUL9, PPIA, TBP, TBC1D10A, GALNT5, SLC35A2, CTSK, FCER1A, HYAL2, G3BP1, YWHAE, SDF4, HINFP, NCK1, CC2D1A, TM4SF19, H2BC14, TAGLN3, MRPL17, EIF3E, SPECC1L, PSMA7, ACTR1B, GATD3, XPA,
HNRNPC, FBXO44, TWF1, RPSA, COL9A2, SDC2, RRAS2, ADGRE5, STK4, PDE3B, SDIM1, IDO1, USE1, AHCYL1, ZDHHC13, CCNL2, DPYSL2, VIM, MMP13, ADAP1, PARVA, KIF18A, ITGA3, PPARG, PGS1,
ECH1, PTP4A3, TIPRL, ACAT2, PSMA1, RHOA, CST9, PTK7, COTL1, UBXN2A, RHBDF2, PAPPA, METTL17, GPT2, PCMT1, LRRC8A, ZNF414, HR, TPM3, UQCRC2, PGLS, FSHR, KDM2B, SLC35B2, B7Z8C9_HUMAN,
ICA1, XPNPEP1, CCL28, UQCR11, HEXA, ACTR3, SLC12A9, FAAP20, ARHGAP18, IL20RA, ATP7A, MATN3, SEPTIN2, CD28, PPP2CA, DSTN, PKM, KIF16B, ADIPOQ, IL6, ST7, VCAN, CAV1, SNAPIN, MEDAG,
NEDD4, GLUD1, NDST1, PTPN13, CCDC6, APOA1, DARS1, NBL1, SLC2A3, CCT5, CYBRD1, PCBP1, TSC22D3, GNAI1, CACNA1B, USB1, ANGPTL4, DDOST, PSMA2, ACTL6B, FSTL1, PPP2CB, MAP7D3, PTP4A1, THBS2,
MRPL45, VTA1, PCCB, CRIPTO, DGLUCY, NADK, RACK1, CALCR, ACTG1, UNC13D, NR3C1, KYNU, RET, RPS6KA4, PARP2, PHOSPHO2, CD109, TPI1, ZNF75D, INA, LGALS12, KDM5C, AKT1S1, PRDX2, TRIO,
CHMP3, UCHL1, SLC35D4, FCRLB, SEPTIN5, NACA2, EED, TM6SF1, COL6A3, MCUR1, ANXA5, DDAH1, CUEDC2, DPP7, DOCK11, ANP32E, CCT3, THAP1, MLLT3, RPL7, SPG21, AXL, CALB2, NAGK, COL9A3,
SLC2A9, SEPTIN11, PSMB3, UQCRC1, LMNB1, LOXL2, MRPL20, RAB3IL1, TRMT5, EIF3C, DCAF8, HMGCS1, PSMD14, PRDX1, HNRNPA3, VIPR2, SELENBP1, CALM2, PRDX4, PARK7, NBN, YJU2B, PAPSS2, S100A4, HMGA2,
NDUFAF4, PSMB2, PPP2R1A, ZZZ3, COL22A1, GTF2H5, AP3M1, THBS4, GREM1, HGF, ATM, ARID4B, CCR3, RELA, TRIB2, PUM3, HSP90AA1, DEPP1, ID4, ATP5F1A, MAP1B, ERCC2, PSMB6, GPR132, FEM1C,
NFATC3, ARHGDIA, ANTXR2, TRIP11, COL6A1, HERPUD1, COL16A1, CCL13, PAN3, MBTD1, GALC, PCBP2, PPA2, KDELR1, ERP29, SDC4, EEF1D, FLNC, RNASEH2C, COMP, TIMD4, ARHGEF6, ADSS1, AMPD3, CD74,
KCNT2, ACADM, NEU4, LAMP2, OXCT1, TMEM204, GRB2, RNF166, RBMS3, HNRNPA1, PRSS1, CUL4B, RBM26, MAP7D1, RIPK2, CRY1, BHMT2, GLTP, UBE2K, EIF5A, TBC1D3F, SYNCRIP, TPM1, TNFAIP6, PTPRC,
ACAT1, ACAD8, PRDX6
